Organism: Homo sapiens
Source: Gene Ontology annotations
Aspect: biological process
Evidence codes: IBA biological aspect of ancestor

Shown not to apply (1):
- LGSN (lengsin, lens protein with glutamine synthetase domain): involved in, IBA

GO term: nitrogen utilization
A series of processes that forms an integrated mechanism by which a cell or an organism detects the depletion of primary nitrogen source, usually ammonia, and then activates genes to scavenge the last traces of the primary nitrogen source and to transport and metabolize alternative nitrogen sources. The utilization process begins when the cell or organism detects nitrogen levels, includes the activation of genes whose products detect, transport or metabolize nitrogen-containing substances, and ends when nitrogen is incorporated into the cell or organism's metabolism.
Identifier: GO:0019740
Parent terms: is a response to nutrient levels; is a intracellular nitrogen homeostasis
